PD181543
Homo sapiens, Probes & Drugs

Targets (6):
- CA1 (carbonic anhydrase 1): biochemical pActivity 6.41
- CA12 (carbonic anhydrase 12): biochemical pActivity 8.3; cellular pActivity 8.3
- CA2 (carbonic anhydrase 2): biochemical pActivity 6.18
- CA7 (carbonic anhydrase 7): biochemical pActivity 7.34
- CA9 (carbonic anhydrase 9): biochemical pActivity 8.19; cellular pActivity 8.19
- MTCA1: biochemical pActivity 5.03
